# PD082670

Organism: Homo sapiens
Source: Probes & Drugs

Targets (10):
- HDAC2 (histone deacetylase 2): biochemical pActivity 6.88
- HDAC3 (histone deacetylase 3): biochemical pActivity 5.3
- HDAC11 (histone deacetylase 11): biochemical pActivity 5.3
- HDAC6 (histone deacetylase 6): biochemical pActivity 6.41
- HDAC8 (histone deacetylase 8): biochemical pActivity 5.3
- HDAC10 (histone deacetylase 10): biochemical pActivity 5.3
- HDAC4 (histone deacetylase 4): biochemical pActivity 5.3
- HDAC1 (histone deacetylase 1): biochemical pActivity 5.3
- HDAC9 (histone deacetylase 9): biochemical pActivity 5.3
- NCOR2 (nuclear receptor corepressor 2): biochemical pActivity 5.3
